microRNA set: YWHAQP6
Species: Homo sapiens
Database: miEAA, NPInter mature

microRNAs (72):
- hsa-miR-106a-3p
- hsa-miR-106b-3p
- hsa-miR-1197
- hsa-miR-134-5p
- hsa-miR-140-3p
- hsa-miR-141-3p
- hsa-miR-146a-3p
- hsa-miR-149-3p
- hsa-miR-151a-3p
- hsa-miR-151b
- hsa-miR-16-1-3p
- hsa-miR-186-3p
- hsa-miR-18a-3p
- hsa-miR-18b-5p
- hsa-miR-193b-3p
- hsa-miR-195-3p
- hsa-miR-196b-3p
- hsa-miR-199a-5p
- hsa-miR-199b-5p
- hsa-miR-200a-5p
- hsa-miR-200b-5p
- hsa-miR-200c-3p
- hsa-miR-205-5p
- hsa-miR-20b-3p
- hsa-miR-212-5p
- hsa-miR-219a-5p
- hsa-miR-296-3p
- hsa-miR-299-3p
- hsa-miR-302a-3p
- hsa-miR-302b-3p
- hsa-miR-302d-3p
- hsa-miR-302e
- hsa-miR-3064-3p
- hsa-miR-3118
- hsa-miR-3129-5p
- hsa-miR-328-3p
- hsa-miR-340-5p
- hsa-miR-346
- hsa-miR-3529-5p
- hsa-miR-361-3p
- hsa-miR-370-3p
- hsa-miR-372-3p
- hsa-miR-373-3p
- hsa-miR-374c-5p
- hsa-miR-379-3p
- hsa-miR-410-3p
- hsa-miR-429
- hsa-miR-452-3p
- hsa-miR-4676-3p
- hsa-miR-4735-5p
- hsa-miR-4782-5p
- hsa-miR-487b-3p
- hsa-miR-490-3p
- hsa-miR-494-3p
- hsa-miR-519d-3p
- hsa-miR-520a-5p
- hsa-miR-520b-3p
- hsa-miR-520c-3p
- hsa-miR-520d-5p
- hsa-miR-520e-3p
- hsa-miR-520f-3p
- hsa-miR-526b-3p
- hsa-miR-543
- hsa-miR-582-3p
- hsa-miR-6504-3p
- hsa-miR-655-3p
- hsa-miR-6835-3p
- hsa-miR-6893-3p
- hsa-miR-7-2-3p
- hsa-miR-892c-3p
- hsa-miR-9-5p
- hsa-miR-93-3p
